ZNF655 (zinc finger protein 655)
Homo sapiens, ChEA3 tissue library, muscle

Content: genes co-expressed with the factor in samples of this tissue

Co-expressed genes (300):
SREK1, NUFIP2, SMCHD1, DMXL2, PHF20L1, AFF4, ZNF207, DMTF1, TRIM33, CCNT2, DGKH, MYSM1, WDFY3, NFAT5, ZFYVE16, NKTR, MARCHF1, MON2, SF3B1, NR2C2, NF1, TASOR2, BTAF1, USP34, MTX3,
RBM39, AC092881.1, CHD1, JMJD1C, PPP1R12A, SCAF11, BRAF, NOTCH2NLA, AP000769.1, PARP8, BMPR2, PANK3, EFCAB13, ZMYM2, CCDC14, ZNF292, MACF1, CPLANE1, ZFC3H1, AKAP11, RC3H2, OGT, PBRM1, BDP1, LRBA,
ALMS1, LRRTM2, SENP5, LPP, OGA, ATAD2B, ZKSCAN1, BNIP3P40, ATM, TET2, MKLN1, ZNF451, AQR, PRR14L, CDK12, EBLN2, PHIP, KMT2E, ABI2, ZNF587, SLK, OTULIN, ZDHHC17, ZNF83, DCAF16,
PFN1P2, BOD1L1, BCLAF1, TMEM168, ERCC6L2, NPHP3, BMP2K, VMP1, RBM25, RLIM, NSD3, ZNF800, SON, KIDINS220, ZEB2, LRCH1, CCDC88A, ATRX, CPSF6, PHC3, NIPBL, HEATR5B, MAP3K2, TRPM7, RBMS1,
FBXW2, TTC14, AGFG1, ARHGAP5, RESF1, PAPOLA, SRSF10, PTAR1, VPS54, DHX36, PAXBP1, DICER1, ZNF84, RALGAPB, ARID4B, DMXL1, CHD9, PIKFYVE, MTMR9, ANKRD17, ITCH, PAN3, ZDHHC21, PTBP2, RP11-157L3.11,
ATP11B, PCNX4, SENP6, LRRC37A4P, ZNF700, DDX17, CLOCK, RELCH, PDZD8, TMEM33, ZKSCAN8, SETX, SMG1P3, TRIP12, PHLPP2, RIMKLB, POLI, ARHGEF12, PTTG1P1, FRYL, ARFGEF1, ROCK1, MAGI3, ARID2, PJA2,
RP11-351O1.4, SMG1, ANKRD36, AHI1, BIRC6, TP53BP1, LUC7L, TASOR, SFPQ, FAM13B, AC016549.1, GDAP2, PLEKHA3, PIK3C2A, GOLGB1, PGAP1, ZC3H11A, SRPK2, PNISR, TBL1XR1, RBM12B, PAG1, MDM4, INTS6, DDX5,
RBM5, ZNF121, RP11-382A20.3, ZNF254, NAIP, FCF1P5, TBCEL, RP11-157K17.5, KMT2A, CDC73, TRIM44, NAPB, PRRC2C, HIVEP1, ZNF81, TRIO, NCBP3, SELENOI, AGO3, HNRNPH1, TRA2B, CNTRL, AK3P5, GCNT7, RGPD6,
KDM4C, BPTF, ZNF12, FER, PSMD10P1, ZBTB37, ETNK1, PHLDB2, PDS5A, AKAP13, SETD2, ZNF644, NCBP1, FOXP1, RAPGEF6, RO60, DDX3X, UBXN7, DHX15, REPS2, CBLB, TENT2, CRLF3, LHFPL5, WDR27,
SUDS3, RP11-589M4.4, CRYZP1, USP12, STRN, BAZ2B, SOCS4, VPS13B, RASAL2, NBPF19, ARHGAP26, PPP1R15B, FAM135A, AASS, ZSWIM6, KATNBL1, REV3L, SHOC1, PDS5B, TSC22D2, ARAP2, FUBP1, KDM5A, MAPK6P3, PRSS48,
CDC42BPA, RBAK, ZNF789, MTMR7, SBF2, RP11-631M6.3, RSF1, BRWD3, PUM2, HYCC2, SMG1P1, DCUN1D4, ZNF141, CILK1, BTBD7, MAN1A2, CHD2, CH17-64J14.4, ZNF587B, UBR5, UBE2D3, PRKDC, DENND4A, FLVCR1, UBR1,
FARP2, UTRN, DST, RP11-117N2.2, QSER1, NIN, INSYN2A, DYNC1LI2, DIP2B, RP11-2H8.4, CDK17, RP11-420A21.1, SKIL, LPGAT1, SYDE2, PRP4K, MATR3, DOP1A, CENPC, BRWD1, CTNND1, PTEN, BRD7P4, ZNF417, CREB1
